Rubella
Homo sapiens, Harmonizome dataset DISEASES Text-mining Gene-Disease Association Evidence Scores 2025

A viral infectious disease that results_in infection located_in skin, has_material_basis_in Rubella virus, which is transmitted_by droplet spread of oronasal secretions from the infected person through coughing and sneezing, and transmitted_by congenital method. The infection has_symptom rash on the face which spreads to the trunk and limbs, has_symptom fever, has_symptom lymphadenopathy, has_symptom joint pains, has_symptom headache, and has_symptom conjunctivitis. (Human Disease Ontology, DOID_8781)

Set type: disease
Association: gene-disease associations from automated text-mining of biomedical literature
Measurement: association by text-mining

Genes (514):
MFSD6, CD4, CD8A, IFNG, AMHR2, CRP, ACE2, TNF, IL6, IFNA1, IL2, IL10, MOG, IFNAR1, TLR3, ALB, IL4, STAT2, IL1B, IFNB1, TLR7, IFNAR2, IFIH1, IRF9, CD19,
ERVW-1, CD46, HLA-DPB1, IL17A, RCVRN, MBP, GPT, GJB2, HLA-B, HLA-DRB1, CD27, IRF7, HLA-DQA1, SLC4A1, TMPRSS2, IL5, STAT1, CSF2, TLR4, IRF3, TLR9, IL1A, SLAMF1, HLA-A, F2,
TRIM5, CXCL8, IFNA2, IFNL1, USP18, ADAR, CXCL10, CD209, TRIM22, INS, ACE, PFAS, TLR8, HLA-DPA1, ITIH4, ERVFRD-1, FCGRT, TNFRSF25, ERV3-1, IL13, FCGR3A, CD40LG, ISG15, HLA-C, SH2D3C,
FCGR3B, GAD2, SH2D3A, IL18, TLR2, RNASEH2C, PRF1, NCAM1, IFNA21, FURIN, IFNA13, RNASEH2B, CCR5, CCL2, TYK2, CD80, PF4, IFNA17, LST1, TNFRSF10A, F3, HLA-DQB1, IFI44L, IL7, MAVS,
TNFSF13B, MX1, IFNA4, IL15, IFNA10, RNASEH2A, IFNA16, PRTN3, IFNA5, CD40, IFNA6, IFNA14, IL10RB, IFNA7, IFNA8, SAMHD1, RELN, OAS1, CSF3, TGFB1, CD38, PXDN, CNTNAP2, UNC93B1, CCL3,
PXDNL, IL12RB1, GYPC, IL2RA, GJB6, ADA, IFIT1, MYD88, IFNLR1, CD86, CCR7, FOXP3, IL22, CD28, AFP, MYBPH, TG, TLR5, LTA, NFKB1, PRSS57, RSAD2, SCN1A, CD69, CCL4,
JAK1, NECTIN4, EIF2AK2, DHX58, OAS2, TBK1, GPT2, ANO3, UNC13D, CCL5, OTOF, C3, CTLA4, MECP2, TRIM21, IL12RB2, CD68, GZMB, CKMT1B, SERPINA1, CKB, CKMT2, CKM, RAG1, CR2,
PF4V1, PTPRC, FIMP1, TPO, PRL, IFNGR1, DISC1, MTHFR, NECTIN1, IFNL2, ENPEP, MYO7A, ITGAX, CDH23, DOCK8, C4A, IL10RA, PTPRN, LSM11, CXCL13, NLRP3, IFNGR2, IL7R, PAX9, MPO,
CP, FOXE3, ITGAM, TICAM1, CXCR3, CD1C, NOD2, CXCR5, TOR1A, SLC30A10, LGI1, LAMP1, GJA8, RNASEL, TRAT1, SLC30A8, NLGN4X, ERCC6, LTF, SLC26A4, HLA-G, MAPK8IP2, C1QBP, TNFRSF13B, SCN2A,
IRF1, HLA-DRB5, SELL, STXBP2, POMC, PAX6, STX11, CRYBB3, OXT, RXRA, RARB, MSX1, CD5, GJA3, SSB, NLGN3, STAT3, IL9, APOBEC3G, PTPN22, ASZ1, TLR1, CRYBA1, MYOM2, PIGR,
TMPRSS3, AXL, SHANK3, LIM2, KIR2DL4, JAGN1, REN, OAS3, NELFCD, NRXN1, IL2RB, IL4R, BFSP1, MBL2, ICAM1, PTH, AMPH, MX2, HP, B3GAT1, CD163, IL1R1, ZIC4, CLEC7A, MTOR,
SENP8, JUN, RAG2, IL18R1, SDC1, AICDA, FASLG, TGM2, CRYBB1, IFNL3, CXCL9, IL1RN, CXCR4, BDNF, PVALB, CRYAA, TRAF3, B2M, MYO15A, CRYGD, CHD7, CXADR, IRAK4, GOLPH3, INSM2,
IFIT3, AIRE, FAM3B, BFSP2, BCR, CRYGS, FAS, BTN2A1, PNMA2, IL33, IL6R, HLA-E, PITX3, MEFV, GAPDH, CD1D, CLEC4M, FCGR1A, CCL11, SIGLEC1, TYRO3, CASP1, DPYSL5, CD1E, RANBP2,
AGT, HLA-DQA2, AMH, CHD8, THPO, IFITM3, CRYBB2, FMR1, CD1A, CD207, TBX5, CD274, NRL, BTK, IFI27, CD34, LRBA, ACTB, JAK3, CD1B, RHD, POU3F4, TNFRSF1A, NEFL, GAD1,
CD52, ICOS, MAG, LALBA, TFRC, ACKR1, CD55, VWF, DPP10, CYBC1, IFNE, GP2, CREM, GCNT2, USH1C, MME, IL2RG, IL17F, CD2, TBX21, RARG, FCGR2A, ITGA2B, TMPRSS4, CD81,
SIX3, IFIT2, CXCL1, PIK3C2A, TNFRSF1B, MRC1, LOC102723407, BIN1, IGF1, SERPINC1, IFNK, SLC26A5, IKBKG, SLC20A2, ST7, HSPA4, CSF2RB, MAF, PTPRN2, BTN3A3, STAT4, IL3RA, CRYBA4, DPP6, PCDH15,
STRC, IKBKE, FYCO1, ADGRE3, AKT1, TECTA, CGAS, DCLRE1C, OSTF1, NPHS2, CX3CR1, CD276, IFITM1, NODAL, FUT2, DPP4, IL3, PIK3CD, ZNF341, LEP, NECTIN3, GTPBP1, TBX1, ICAM3, TMC1,
ADAMTS13, CSF1, TP53, IDO1, C4B, ERF, ATP12A, APOH, ATP4A, TDRD7, MOGS, TNFRSF13C, SOX1, TLR6, COCH, ACR, FN1, ADA2, TANK, AIF1, IL17RA, COL4A1, TAPBP, ITGAE, KLRC1,
SHANK2, POU4F3, BCL2, MYH14, VCAM1, CD83, ENTHD1, BSG, NRXN2, PECAM1, CCR6, SH2D1A, EOMES, BST2, CRYGC, PIK3CG, PVR, RNASET2, THBD, WHRN, UBE3A, NECTIN2, PSMB8, GFAP, LY75,
LY75-CD302, LZTFL1, CFP, IRF8, KLRC2, HSPD1, PTGS2, IL6ST, TNFRSF9, ATAD1, ACKR2, PIK3CA, JAK2, HLA-DMA, MPL, IZUMO4, ISG20, EGF, UCN, ENO2, BTN3A1, PLCE1, H1-1, RARA, TIRAP,
TNFAIP3, KLRK1, SLC6A4, GABRB3, PIK3CB, UNK, HERC5, CRH, CFC1, HSP90AB1, MAPRE3, ZNF205, STING1, GATA4
